Organism: Homo sapiens
Source: Enrichr library Jensen DISEASES
Set type: genes associated with a disease
Resource: http://diseases.jensenlab.org/

Genes (13):
SLC22A2, CPS1, ACADS, ACADM, SLC22A5, ACADVL, ABHD5, SLC25A20, SLC22A4, CPT2, SLC25A13, PNPLA2, ETFB

Set: Systemic primary carnitine deficiency disease
